endoplasmic reticulum tubular network membrane
Xenopus tropicalis, Gene Ontology annotations

The membrane of the endoplasmic reticulum tubular network.

Identifier: GO:0098826
Parent terms: is a endoplasmic reticulum membrane; part of endoplasmic reticulum tubular network
Aspect: cellular component
Evidence codes: IEA electronic annotation; ISS sequence or structural similarity

Genes annotated directly (3):
- atl2 (atlastin GTPase 2): located in, IEA
- atl3 (atlastin GTPase 3): located in, IEA
- lnpk (lunapark, ER junction formation factor): located in, ISS
